Organism: Caenorhabditis elegans
Source: WormEnrichr library GO Biological Process 2018
Set type: genes annotated to a Gene Ontology biological process

Genes (12):
- ceh-20 (Homeobox protein ceh-20)
- ceh-34 (Homeobox protein ceh-34)
- ceh-51 (Homeobox protein ceh-51)
- drag-1 (Repulsive guidance molecule B homolog drag-1)
- end-3 (GATA-type domain-containing protein)
- eya-1 (Protein phosphatase eya-1)
- fozi-1 (Formin-homology and zinc finger domains protein 1)
- hlh-8 (Twist-related protein)
- let-381 (Forkhead box protein F)
- sem-2 (Transcription factor sem-2)
- tbx-35 (T-box transcription factor tbx-35)
- unc-62 (Homeobox protein unc-62)

Gene set: mesodermal cell fate specification (GO:0007501)
